# Postoperative Complications

Organism: Homo sapiens
Source: Comparative Toxicogenomics Database

Marker or mechanism genes (3):
- BCHE (butyrylcholinesterase): PMID 6039104
- NPPB (natriuretic peptide B): PMID 23019395
- POMC (proopiomelanocortin): PMID 4371370

Therapeutic target genes (1):
- F7 (coagulation factor VII): PMID 12707733

Identifier: MESH:D011183
